Organism: Homo sapiens
Source: Rat Genome Database disease ontology annotations
Evidence codes: EXP inferred from experiment; IAGP association of genotype and phenotype; ISS sequence or structural similarity

Genes annotated directly (1):
- LMNA (lamin A/C): EXP from CTD; IAGP from ClinVar; IAGP from OMIM; 31 more

Disease: congenital muscular dystrophy due to LMNA mutation
A congenital muscular dystrophy characterized by autosomal dominant inheritance that has material basis in heterozygous mutation in the LMNA gene on chromosome 1q22.
Identifier: DOID:0110640
Synonyms: congenital muscular dystrophy LMNA-related; L-CMD; Mdcl
Parent terms: is a congenital muscular dystrophy; is a autosomal dominant disease; is a Laminopathies
